Regulator: Lhx9 (LIM homeobox protein 9)
Species: Mus musculus
Database: RegNetwork

Targets (9):
- Zfp446 (zinc finger protein 446)
- Ssbp3 (single-stranded DNA binding protein 3)
- Ssbp2 (single-stranded DNA binding protein 2)
- Dmrt1 (doublesex and mab-3 related transcription factor 1)
- Nr5a1 (nuclear receptor subfamily 5, group A, member 1)
- Ldb1 (LIM domain binding 1)
- Ldb2 (LIM domain binding 2)
- Pygo1 (pygopus 1)
- Ssbp4 (single stranded DNA binding protein 4)
